Organism: Saccharomyces cerevisiae S288C
Source: Gene Ontology annotations
Aspect: biological process
Evidence codes: IEA electronic annotation

Genes annotated directly: involved in, IEA (12):
RPB10, RPB11, RPB2, RPB3, RPB4, RPB5, RPB7, RPB8, RPB9, RPC10, RPO21, RPO26

GO term: RNA-templated transcription
The synthesis of an RNA transcript from an RNA template.
Identifier: GO:0001172
Synonyms: transcription, RNA-dependent; transcription, RNA-templated
Parent terms: is a RNA biosynthetic process; part of gene expression
